PLEKHG3
Homo sapiens, Harmonizome dataset Pathway Commons Protein-Protein Interactions

pleckstrin homology domain containing, family G (with RhoGef domain) member 3.  (NCBI Entrez Gene Database, 26030)

Link: http://www.ncbi.nlm.nih.gov/gene/26030
Set type: interacting protein
Association: protein-protein associations from low-throughput or high-throughput protein-protein interaction data
Measurement: association by data aggregation

Genes (468):
ABR ACAP2 ACOT11 ACTN4 ADAM10 ADRM1 AGK AHNAK AIDA AKT1S1 ANKRD11 ANXA1 ANXA11 ANXA2 ANXA3 ANXA4 ANXA5 ANXA6 ANXA7 ANXA9 AP1G1 AP1M2 AP2A1 AP2B1 AP3D1
ARAP1 ARCN1 ARF1 ARF4 ARHGAP35 ARHGAP8 ARHGEF10L ARL1 ARL2 ARL6IP1 ARL8A ASAH1 ASPSCR1 ATG5 ATG7 ATM ATP6V0C ATP6V0D1 ATP6V1A ATP6V1B2 ATP6V1C1 ATP6V1C2 ATP6V1D ATP6V1E1 ATP6V1G1
ATP6V1H BAZ1A BAZ1B BCAP29 BCAP31 BCCIP BET1 BIN1 BLOC1S5 BLOC1S6 CAB39 CACYBP CADPS2 CALR CANX CASK CCDC50 CCND1 CDC42 CDC42BPB CDC5L CDIPT CDK1 CDK4 CDK5
CENPV CFL1 CHD3 CHD4 CHMP1A CHMP1B CHMP2A CHMP5 CHP1 CISD2 CKAP5 CLTA CLTC CNN2 CNPY3 COG3 COG4 COMMD3 COPB1 COPB2 COPE COPG1 COPZ1 CPNE1 CPNE3
CSNK1A1 CSNK2A2 CTNNB1 CTNND1 DCTN2 DCTN3 DGKK DGKQ DIAPH1 DIDO1 DNM2 DNMBP DOCK1 DOCK5 DOCK6 DST DUSP3 DYNC1H1 DYNC1I2 DYNC1LI2 ECSIT EHD1 EHD4 EIF2B1 EIF2B2
EIF2B3 EIF2B4 EIF2B5 EIF2D ELMO3 EPB41L2 EPHA2 EPS8 EPS8L2 EPS8L3 ERGIC1 ERGIC3 ERLIN1 ERLIN2 EXOC1 EXOC2 EXOC3 EXOC4 EXOC5 EXOC6 EXOC7 EXOC8 FGD4 FLNB FLOT1
FNBP1L FRMPD3 GAA GBF1 GDI2 GIGYF2 GLYR1 GNA11 GNAI1 GNAI2 GNAI3 GNAS GNB1 GOLIM4 GOLPH3 GOPC GOSR1 GOSR2 GPRC5A GRB2 GRIPAP1 GSK3B HCFC1 HGS HLA-C
HOOK1 HSPA1B HTT ILKAP IPCEF1 IQGAP1 IQGAP2 IQGAP3 IST1 JAK1 KIF1A KIF20B KIF2A KIF4A KIF5B KIFC1 KLC1 KLC2 KLC4 LAMP1 LGMN LGR5 LIN7C LMO7 LRCH4
LRP10 MAD2L1 MAP2K3 MAP2K4 MAPK1 MAPK14 MAPK3 MAPK7 MAPK8 MAPK8IP3 MAPKAPK3 MAPRE1 MARK2 MCM2 MOSPD2 MTOR MVP MYH9 MYO7B MYOF NAPG NCAPG NIBAN2 NRAS NRBP1
NSF NSMCE3 NUDC NUP50 OSBP OSBPL10 PDCD4 PDCD6 PDCD6IP PDS5A PDS5B PGAM5 PHB1 PHB2 PIK3C2B PIK3R1 PIN1 PITPNA PITPNB PKN2 PLA2G4A PLA2G4B PLEC PLEK2 PLEKHA2
PLEKHA5 PLEKHA7 PLEKHF2 PLEKHH1 PLIN3 PLS1 PPM1A PPP1CA PPP1CB PPP1R7 PPP1R9B PPP2CA PPP4R3A PPP5C PRAF2 PRKAB1 PRKAG1 PRKAR2A PRKCD PRKDC PSEN1 PTK2 PTP4A1 PTPN1 RAB10
RAB11B RAB13 RAB14 RAB17 RAB18 RAB19 RAB1A RAB21 RAB23 RAB2A RAB33B RAB35 RAB3GAP1 RAB43 RAB5A RAB5B RAB5C RAB6A RAB7A RAB8A RAB9A RABAC1 RABEP1 RABL3 RABL6
RAC1 RACGAP1 RACK1 RALA RALB RAN RANBP1 RANBP17 RANGAP1 RAP1A RAP1GDS1 RAP2B RAPGEF4 RASL11A RBX1 RHEB RHOA RHOT1 RHOT2 RIF1 RIMS1 RINT1 RMND1 RPS6KA5 RRAS2
RSF1 RSU1 RTN3 SACM1L SAR1A SCAMP1 SCAMP2 SCAMP3 SCARB2 SCFD1 SCFD2 SCP2 SDF4 SEC22B SEC23A SEC31A SEC61A1 SEC61B SEL1L SEPTIN10 SEPTIN11 SEPTIN14 SEPTIN2 SEPTIN7 SEPTIN8
SEPTIN9 SFT2D3 SGK3 SHB SIGMAR1 SKP1 SLC25A33 SLC30A9 SMAD2 SMAD4 SMC1A SMC2 SMC3 SMC4 SNAP23 SNF8 SNPH SNX1 SNX12 SNX13 SNX14 SNX2 SNX3 SNX4 SNX5
SPECC1L SPTBN1 STAG1 STAM STAMBPL1 STARD10 STARD5 STAT1 STAT3 STEAP3 STOML2 STX12 STX16 STX17 STX18 STX3 STX4 STX5 STXBP2 STXBP3 SWAP70 SYK SYNE2 SYNJ2BP TAGLN2
TAP1 TAP2 TBC1D4 TEC TFRC TJP1 TJP2 TLN1 TLN2 TM9SF1 TMED10 TNFAIP8 TOM1 TP53BP2 TPX2 TRAPPC3 TRAPPC4 TRIM24 TRIM28 TRRAP TXLNA TXLNG UBC UCHL3 UHRF1
ULK3 UNC93B1 URGCP USE1 USH1C USP8 USP9X VAC14 VAMP3 VAMP7 VAMP8 VAPA VAPB VASP VAV2 VIPAS39 VPS16 VPS18 VPS25 VPS26A VPS28 VPS29 VPS33A VPS33B VPS35
VPS36 VPS37B VPS4A VPS4B VPS51 VTA1 VTI1A WASF2 WASHC2A WASL XPO4 XPO7 XPOT ZFPL1 ZFYVE1 ZW10 ZWILCH ZWINT
